Organism: Caenorhabditis elegans
Source: WormEnrichr library Phenotypes WormBase 2018
Set type: genes associated with a phenotype

Genes (79):
arx-1, cbp-1, cbp-2, cdk-8, ceh-13, ceh-43, cogc-2, cpt-2, cul-1, ddx-23, die-1, dpy-22, dpy-28, dsh-2, efl-1, egl-18, egl-27, epc-1, F57C9.4, frg-1, gei-17, grh-1, gsk-3, ham-1, hat-1,
hlh-2, ifa-1, K12C11.1, kin-19, lag-1, leo-1, let-526, lex-1, lin-23, lin-40, lit-1, mdt-11, mex-1, mex-6, mom-2, mom-5, mpdu-1, myrf-1, mys-2, nhr-25, nob-1, npp-2, pal-1, par-2, par-6,
pes-1, pfd-1, pie-1, plp-1, pop-1, rbm-39, ref-1, rnp-7, rps-9, scly-1, sel-8, skn-1, skr-2, smo-1, snfc-5, sptf-3, src-1, srpa-72, swsn-3, syf-2, tads-1, tbp-1, tbx-33, ubc-9, unc-62,
vps-37, W06E11.1, wrm-1, ykt-6

Set: sister cell division timing asynchrony reduced WBPhenotype:0002369
